PD083666
Homo sapiens, Probes & Drugs

Targets (6):
- CDK5 (cyclin dependent kinase 5): biochemical pActivity 5.85
- CDK5R1 (cyclin dependent kinase 5 regulatory subunit 1): biochemical pActivity 5.85
- CLK1 (CDC like kinase 1): biochemical pActivity 7.52
- DYRK1A (dual specificity tyrosine phosphorylation regulated kinase 1A): biochemical pActivity 7.18
- GSK3-BETA: biochemical pActivity 5.43
- GSK3A (glycogen synthase kinase 3 alpha): biochemical pActivity 5.43
